microRNA set: GCCCUCA
Species: Mus musculus
Database: miEAA, miRBase Seed family mature

microRNAs (1):
mmu-miR-3961
